# Reduced social smiling

Organism: Homo sapiens
Source: Human Phenotype Ontology gene annotations

Reduced production of smiles during engagement with an interactive parent, caregiver, or peer.

Genes with this phenotype in their diseases (3):
- NAV3 (neuron navigator 3): neurodevelopmental disorder with poor or absent speech, dysmorphic facies, and behavioral abnormalities (OMIM:621182, 3/4)
- INPP4A (inositol polyphosphate-4-phosphatase type I A): neurodevelopmental disorder with growth impairment, quadriparesis, and poor or absent speech (OMIM:621354, 1/1)
- RNU2-2 (RNA, U2 small nuclear 2): developmental and epileptic encephalopathy 119 (OMIM:621304, 1/1)

Identifier: HP:5200102
Parent terms: is a Delayed early-childhood social milestone development; is a Reduced social responsiveness
